Organism: Bos taurus
Source: Gene Ontology annotations
Aspect: cellular component
Evidence codes: IBA biological aspect of ancestor; IEA electronic annotation; ISS sequence or structural similarity

Genes annotated directly (5):
- DARS1 (aspartyl-tRNA synthetase 1): part of, IEA; ISS; IBA
- MARS1 (methionyl-tRNA synthetase 1): part of, IEA; ISS; IBA
- RARS1 (arginyl-tRNA synthetase 1): part of, IEA; ISS
- AIMP2 (aminoacyl tRNA synthetase complex interacting multifunctional protein 2): part of, IEA; ISS; IBA
- QARS1 (glutaminyl-tRNA synthetase 1): part of, ISS; IBA; IEA

Genes annotated directly: part of, IEA (4):
EEF1E1, EPRS1, IARS1, LARS1

GO term: aminoacyl-tRNA synthetase multienzyme complex
A multienzyme complex found in all multicellular eukaryotes composed of eight proteins with aminoacyl-tRNA synthetase activities (abbreviated as: ArgRS, AspRS, GluProRS, GlnRS, IleRS, LeuRS, LysRS, MetRS where RS is the enzyme, preceded by the amino acid it uses as a substrate) as well as three non-synthetase proteins (p43, p38, and p18) with diverse functions. Several of these subunits are known dimers, so the total polypeptide count in the multisynthetase complex is at least fifteen. All of the enzymes in this assembly catalyze the same reaction, the covalent attachment of an amino acid to either the 2'- or 3'-hydroxyl of the 3'-terminal adenosine of tRNA, but using different substrates.
Identifier: GO:0017101
Synonyms: aminoacyl-tRNA synthetase complex; multisynthetase complex
Parent terms: is a intracellular protein-containing complex; is a catalytic complex
